GO term: intracellular mRNA localization
Species: Candida tropicalis MYA-3404
Database: Gene Ontology annotations
Description: Any process in which mRNA is transported to, or maintained in, a specific location within the cell.
Identifier: GO:0008298
Synonyms: establishment and maintenance of intracellular RNA localization; intracellular mRNA localisation; mRNA localization, intracellular
Parent terms: is a RNA localization
Aspect: biological process
Evidence codes: IEA electronic annotation

Genes annotated directly (1):
- SHE3 (She3p): acts upstream of or within, IEA
